Gene set: TNF and IL1B Induce Metalloproteinase Synthesis in Osteoarthritis
Species: Homo sapiens
Database: Enrichr library Elsevier Pathway Collection
Set type: genes taking part in a curated pathway
Resource: http://www.transgene.ru/disease-pathways/

Genes (38):
MAPK1, MYD88, MAPK9, MAP2K1, IL1B, TNFRSF1A, NFKBIA, GRB2, MAPK10, MMP3, SOS1, TRAF6, TRADD, IL1R1, TNFRSF1B, TNF, RAF1, MAPK14, JUN, MAP2K2, TRAF2, IRAK4, MMP13, MAPK3, FOS,
IL1RAP, MAP2K6, IRAK1, MAP2K7, RAC1, MAP3K7, MAP3K5, MAP3K14, MAP2K4, MMP1, MAP3K1, MAP2K3, MAPK8
